intracellular chemical homeostasis
Mus musculus, Gene Ontology annotations

A homeostatic process involved in the maintenance of a steady state level of a chemical within a cell.

Identifier: GO:0055082
Synonyms: cellular chemical homeostasis
Parent terms: is a cellular homeostasis; is a chemical homeostasis
Child terms with annotated genes: intracellular glucose homeostasis (131); intracellular monoatomic ion homeostasis (478); intracellular water homeostasis (10); intracellular polyamine homeostasis (1); intracellular phosphate ion homeostasis (11); intracellular oxygen homeostasis (9); intracellular nitric oxide homeostasis (3); intracellular triglyceride homeostasis (10); intracellular amino acid homeostasis (15); intracellular sphingolipid homeostasis (6); intracellular ammonium homeostasis (1); intracellular nitrogen homeostasis (3)
Aspect: biological process
Further genes annotated only to more specific terms: 645
Evidence codes: IMP mutant phenotype

Genes annotated directly (2):
- Abcc1 (ATP-binding cassette, sub-family C member 1): acts upstream of or within, IMP (has input glutathione) PMID:16123331
- Wdtc1 (WD and tetratricopeptide repeats 1): acts upstream of or within, IMP PMID:17767906
